Organism: Xenopus tropicalis
Source: Gene Ontology annotations
Aspect: biological process
Evidence codes: ISS sequence or structural similarity

Genes annotated directly (1):
- tmem45b (transmembrane protein 45B): acts upstream of or within, ISS

Further genes annotated to more specific terms (1):
lpar5

GO term: response to pain
Any process that results in a change in state or activity of a cell or an organism (in terms of movement, secretion, enzyme production, gene expression, etc.) as a result of a pain stimulus. Pain stimuli cause activation of nociceptors, peripheral receptors for pain, include receptors which are sensitive to painful mechanical stimuli, extreme heat or cold, and chemical stimuli.
Identifier: GO:0048265
Synonyms: physiological response to pain
Parent terms: is a multicellular organismal response to stress
Child terms with annotated genes: behavioral response to pain (1)
